Disease: total early-onset cataract
Species: Homo sapiens
Database: GenCC gene-disease validity submissions
Identifier: MONDO:0021548

Genes (16):
- AGK (acylglycerol kinase): supportive (autosomal dominant, Orphanet) PMID:22415731 PMID:26622071
- CRYAA (crystallin alpha A): supportive (autosomal dominant, Orphanet) PMID:16862070
- CRYBB2 (crystallin beta B2): supportive (autosomal dominant, Orphanet) PMID:21031021
- CRYGB (crystallin gamma B): supportive (autosomal dominant, Orphanet) PMID:23288985
- DNMBP (dynamin binding protein): supportive (autosomal dominant, Orphanet) PMID:30290152
- EPHA2 (EPH receptor A2): supportive (autosomal dominant, Orphanet) PMID:19306328
- FYCO1 (FYVE and coiled-coil domain autophagy adaptor 1): supportive (autosomal dominant, Orphanet) PMID:26622071
- GCNT2 (glucosaminyl (N-acetyl) transferase 2 (I blood group)): supportive (autosomal dominant, Orphanet) PMID:21761136 PMID:26622071
- GJA8 (gap junction protein alpha 8): supportive (autosomal dominant, Orphanet) PMID:17601931
- HSF4 (heat shock transcription factor 4): supportive (autosomal dominant, Orphanet) PMID:15277496 PMID:16876512
- LEMD2 (LEM domain nuclear envelope protein 2): supportive (autosomal dominant, Orphanet) PMID:26788539
- LIM2 (lens intrinsic membrane protein 2): supportive (autosomal dominant, Orphanet) PMID:18596884
- LSS (lanosterol synthase): supportive (autosomal dominant, Orphanet)
- MIP (major intrinsic protein of lens fiber): supportive (autosomal dominant, Orphanet) PMID:17893667
- PGRMC1 (progesterone receptor membrane component 1): supportive (autosomal dominant, Orphanet) PMID:33867527
- SIPA1L3 (signal induced proliferation associated 1 like 3): supportive (autosomal dominant, Orphanet) PMID:25804400
